high-affinity oligopeptide transmembrane transporter activity
Mus musculus, Gene Ontology annotations

Enables the transfer of oligopeptide from one side of a membrane to the other. In high-affinity transport the transporter is able to bind the solute even if it is only present at very low concentrations. Oligopeptides are molecules that contain a small number (2 to 20) of amino-acid residues connected by peptide linkages.

Identifier: GO:0015334
Synonyms: high affinity oligopeptide transporter activity
Parent terms: is a oligopeptide transmembrane transporter activity
Aspect: molecular function
Evidence codes: IDA direct assay

Genes annotated directly (1):
- Slc15a2 (solute carrier family 15 (H+/peptide transporter), member 2): enables, IDA PMID:11027540
